# ZNF23

Organism: Homo sapiens
Source: miEAA, miRTarBase mature

microRNAs (15):
- hsa-miR-181a-5p
- hsa-miR-181b-5p
- hsa-miR-181c-5p
- hsa-miR-181d-5p
- hsa-miR-26b-5p
- hsa-miR-324-3p
- hsa-miR-4262
- hsa-miR-4712-5p
- hsa-miR-4768-5p
- hsa-miR-664a-3p
- hsa-miR-6809-3p
- hsa-miR-6833-3p
- hsa-miR-6845-3p
- hsa-miR-6873-3p
- hsa-miR-770-5p
